# Infectious encephalitis

Organism: Homo sapiens
Source: Human Phenotype Ontology gene annotations

A disorder of the brain caused by an infectious agent that presents with fever, headache, and an altered level of consciousness. There may also be focal or multifocal neurologic deficits, and focal or generalized seizure activity.

Genes with this phenotype in their diseases (33):
- ATRX (ATRX chromatin remodeler): X-linked alpha-thalassemia-intellectual disability syndrome (ORPHA:847, occasional)
- BCL10 (BCL10 immune signaling adaptor): immunodeficiency 37 (OMIM:616098, 1/1)
- BTK (Bruton tyrosine kinase): Bruton-type agammaglobulinemia (OMIM:300755); isolated growth hormone deficiency type III (OMIM:307200)
- C4A (complement C4A (Chido/Rodgers blood group)): Behçet disease (ORPHA:117, occasional)
- CCR1 (C-C motif chemokine receptor 1): Behçet disease (ORPHA:117, occasional)
- CD4 (CD4 molecule): Whipple disease (ORPHA:3452, occasional)
- CIITA (class II major histocompatibility complex transactivator): MHC class II deficiency (OMIM:209920)
- CLTRN (collectrin, amino acid transport regulator): Hartnup disease (ORPHA:2116, occasional)
- ERAP1 (endoplasmic reticulum aminopeptidase 1): Behçet disease (ORPHA:117, occasional)
- FAS (Fas cell surface death receptor): Behçet disease (ORPHA:117, occasional)
- HLA-B (major histocompatibility complex, class I, B): Behçet disease (ORPHA:117, occasional)
- IFNGR1 (interferon gamma receptor 1): Behçet disease (ORPHA:117, occasional)
- IL10 (interleukin 10): Behçet disease (ORPHA:117, occasional)
- IL12A (interleukin 12A): Behçet disease (ORPHA:117, occasional)
- IL12A-AS1 (IL12A antisense RNA 1): Behçet disease (ORPHA:117, occasional)
- IL23R (interleukin 23 receptor): Behçet disease (ORPHA:117, occasional)
- IRF4 (interferon regulatory factor 4): Whipple disease (ORPHA:3452, occasional)
- KLRC4 (killer cell lectin like receptor C4): Behçet disease (ORPHA:117, occasional)
- L2HGDH (L-2-hydroxyglutarate dehydrogenase): L-2-hydroxyglutaric aciduria (ORPHA:79314, very frequent)
- LBR (lamin B receptor): Reynolds syndrome (ORPHA:779, occasional)
- MEFV (MEFV innate immunity regulator, pyrin): Behçet disease (ORPHA:117, occasional)
- PRF1 (perforin 1): Familial hemophagocytic lymphohistiocytosis (ORPHA:540, occasional); familial hemophagocytic lymphohistiocytosis 2 (OMIM:603553)
- SH2D1A (SH2 domain containing 1A): X-linked lymphoproliferative disease due to SH2D1A deficiency (OMIM:308240)
- SLC6A19 (solute carrier family 6 member 19): Hartnup disease (ORPHA:2116, occasional)
- STAT1 (signal transducer and activator of transcription 1): STAT1-related autoimmune enteropathy and endocrinopathy-susceptibility to chronic infections syndrome (ORPHA:391487, occasional)
- STAT4 (signal transducer and activator of transcription 4): Behçet disease (ORPHA:117, occasional)
- STX11 (syntaxin 11): Familial hemophagocytic lymphohistiocytosis (ORPHA:540, occasional)
- STXBP2 (syntaxin binding protein 2): Familial hemophagocytic lymphohistiocytosis (ORPHA:540, occasional)
- TLR4 (toll like receptor 4): Behçet disease (ORPHA:117, occasional)
- TMEM70 (transmembrane protein 70): TMEM70-related mitochondrial encephalo-cardio-myopathy (ORPHA:1194, very frequent)
- UBAC2 (UBA domain containing 2): Behçet disease (ORPHA:117, occasional)
- UNC13D (unc-13 homolog D): Familial hemophagocytic lymphohistiocytosis (ORPHA:540, occasional)
- XIAP (X-linked inhibitor of apoptosis): X-linked lymphoproliferative disease due to SH2D1A deficiency (OMIM:308240)

Further genes annotated to more specific terms (12):
CD27 CD40LG DBR1 HYOU1 IRF3 NCKAP1L SNORA31 TBK1 TICAM1 TLR3 TRAF3 UNC93B1

Identifier: HP:0002383
Synonyms: Brain inflammation
Parent terms: is a Unusual CNS infection
Child terms with annotated genes: Viral encephalitis (13)
